Organism: Homo sapiens
Source: Enrichr library Rummagene kinases
Set type: gene sets mined from supplementary tables of open-access papers
Resource: https://rummagene.com/

Genes (63):
BMPR1A CTNNB1 BMP2 AXL CD46 CDKL5 CCND1 AURKA AKT2 CDK2 CSF1R BMPR2 CHEK2 CXCR4 ARHGDIB BRCA2 TPTEP2-CSNK1E AURKB BRD2 CSNK1E CHEK1 ATM CDK6 CDC7 BMP6
ADGRB1 COL1A2 AURKC ANGPT1 ADGRB3 CDKN2A BRDT ARAF CDH1 ABL1 STKLD1 BUB1B BRCA1 BMX CASK CDK4 BMP2K CDC73 COL1A1 CCNE1 ATR BRD3 CTNNA1 ALK BTK
ACVR1B APC AKT1 CEBPA BRAF CUL4A AKT3 BRSK1 BMPR1B BRSK2 ACVR2A COL3A1 CDK8

Set: PMC3152520-1479-5876-9-119-S2.XLS-Sheet1-AATK AATK
Study: PMC3152520
